# MSANTD4 (Myb/SANT DNA binding domain containing 4 with coiled-coils)

Organism: Homo sapiens
Source: ChEA3 tissue library, ovary
Content: genes co-expressed with the factor in samples of this tissue

Co-expressed genes (300):
KIAA1143, TMED7, CHUK, CUL5, HSPA14, ZNF92, ZNF281, ZNF182, USP46, TBC1D19, ZUP1, WDR35, TMEM263, DCLRE1A, DDX50, RP11-27I1.4, FANCB, PARD3, TMX2P1, VN1R81P, PAWR, MIOS, TBC1D12, HDAC2, PHF6,
LYSMD3, SMARCAD1, WAPL, TYW3, CSGALNACT2, AP000866.1, FASTKD1, EDEM3, OPA1, HCFC2, ZNF849P, SEPTIN14P12, LCA5, CPLANE1, RP11-729L2.2, CAPN7, UBE2Q2, UBE3A, USP45, DORIP1, EXOC5, ZBTB6, RP11-481A20.10, MINDY3, RP3-405J10.5,
RMI1, MANEA, RP11-56B16.2, KTN1, NEIL3, RAB41, VEZT, STXBP3, SKIC3, PANK3, OCLM, C5orf24, MAP4K3, CTD-2083E4.5, FASTKD2, ZNF137P, UCHL5, RAB14, TRMT1L, CNOT6LP1, DYNLT2, ZNF354C, PICALM, KIF2A, AGFG1,
SUCO, BTBD10P2, IL6STP1, RPL21P32, MED7, PSMD5, GPX8, CARNMT1, KBTBD8, ZCCHC9, TAS2R63P, ETF1P1, TTC21B, KATNA1, OR7E117P, RP11-359H18.2, SCYL2, RP11-107K17.2, BNIP2, RP11-18B3.3, ETAA1, POLR3C, ZC3H15, PTBP3, FBXO28,
PARPBP, NRAS, AC005776.1, RP11-484D2.3, RPL12P14, RP3-415N12.1, SLMAP, RPS15AP10, LRRC40, SPART, E2F6P4, MED21, IMMP1LP1, RP11-5A11.2, HIGD1C, TRIP12, SH3GLB1, HNRNPA1P73, HNRNPA1P11, GPR19, HNRNPLL, DUTP2, THAP12P2, RP11-310H4.6, GSPT1,
CASP8AP2, LARP1B, CTAGE11P, RP11-42O15.2, RP11-317B7.2, HORMAD1, ZC3H7A, RPL5P18, TP53RK, MTND1P34, TMEM184C, WRN, AL121657.4, OTUD3, RP11-102M11.1, UBA6, SETP11, AP3M1, CYP3A7-CYP3A51P, SLFN12, SEPTIN2, GSX2, RP11-332O19.2, AC139103.1, GLMN,
RAB22A, ZNF736P8Y, CEP295, OSBPL8, TRAPPC13, RP13-93L13.1, ZBTB1, COX6CP8, TENT2, CUL3, RP11-2G17.1, AC006328.1, AC012005.2, MTND2P40, KIF5B, FAM199X, WDR44, GABPA, AC092106.1, RAD51AP1, IL33R, UBTFL9, SNX4, BNIP3P29, PPP4R3A,
NPM1P28, NEDD1, CTA-415G2.2, DIMT1, AC138517.6, PJA2, SETP22, FARSBP1, AP3B1, CBX3P5, MTCO3P17, RAD17, LRR1, CMTR2, FAM133CP, NOL8, TLK1P1, FKTN, RP11-204E4.4, CTAGE16P, MSH3, RP11-474L11.5, PMS1, RHOT1, SNX16,
ZFP30, WDR36, SLC25A24, GPX1P2, HSPA4, ANKRD12, RBBP9, ASF1A, AGGF1P3, ERLIN1, RP11-302F12.2, TTK, RWDD4, RAB11FIP2, AC023128.2, MASTL, UBTD2, TMED8, PPATP1, FOXN2, SOCS4, RP11-927P21.5, HNRNPCP8, OR4A14P, SEPTIN11,
SIKE1, CEP57, ANO10, ERBIN, GXYLT1, HNRNPA1P37, ZNF699, SLC25A12, ETV3L, RPL31P58, GLT8D1, RP11-531F16.3, ZNF507, RP11-1217F2.9, AC105402.2, TERF1P1, DLAT, AC007326.9, NOC3L, ARCN1, C1QL3, RP11-257I8.1, XRN2, HNRNPKP3, TGS1,
RPL12P4, RPS10P3, ZNF98, NDC1, NDUFB9P2, MTMR2, FBXL4, CNST, CDCA3, RP11-561N12.2, OBI1, GPR180, EIF4EBP2, ATAD1, RP11-365D23.4, MCTP1, AC126544.4, PAXBP1, AC124914.3, ZBTB26, DCP2, AIDA, RAB8B, CDK17, CMPK1,
LGI2, SCAMP1, FHIP2A, AMD1, RP11-365O16.5, AASDH, RBM27, SREK1IP1, MTMR6, RP11-488L18.4, RPS13P2, SRP72, EXOC1, TMEM245, BBS10, MSH2, YTHDF3, CEP44, RP6-24A23.6, ARL5A, B4GALT6, CHD1, SETP14, IPO11, TBK1
